Organism: Homo sapiens
Source: Gene Ontology annotations
Aspect: molecular function
Evidence codes: IEA electronic annotation

Genes annotated directly (1):
- TRPV1: enables, IEA

Further genes annotated to more specific terms (2):
KCNK4, TRPA1

GO term: temperature-gated ion channel activity
Enables the transmembrane transfer of an ion by a channel that opens in response to a temperature stimulus (e.g. exposure to a temperature range different than the optimal temperature for that organism).
Identifier: GO:0097603
Synonyms: temperature gated ion channel activity; temperature-activated ion channel activity; temperature-dependent ion channel activity
Parent terms: is a monoatomic ion channel activity; is a gated channel activity
Child terms with annotated genes: temperature-gated cation channel activity (2)
